# sister chromatid segregation

Organism: Homo sapiens
Source: Harmonizome dataset GO Biological Process Annotations 2023
Set type: biological process
Association: gene-biological process associations from curated gene annotations
Measurement: association by literature curation

The cell cycle process in which sister chromatids are organized and then physically separated and apportioned to two or more sets. (Gene Ontology, GO_0000819)

Genes (35):
- NCAPG2 (non-SMC condensin II complex subunit G2)
- KNTC1 (kinetochore associated 1)
- CENPI (centromere protein I)
- SMC1A (structural maintenance of chromosomes 1A)
- LATS1 (large tumor suppressor kinase 1)
- KIF18A (kinesin family member 18A)
- SGO1 (shugoshin 1)
- NDC80 (NDC80 kinetochore complex component)
- ZW10 (zw10 kinetochore protein)
- CENPK (centromere protein K)
- KLHL22 (kelch like family member 22)
- DSN1 (DSN1 component of MIS12 kinetochore complex)
- SPAG5 (sperm associated antigen 5)
- KIFC1 (kinesin family member C1)
- MIS12 (MIS12 kinetochore complex component)
- ZWINT (ZW10 interacting kinetochore protein)
- TUBG1 (tubulin gamma 1)
- ZNF207 (zinc finger protein 207)
- INO80 (INO80 complex ATPase subunit)
- KIF18B (kinesin family member 18B)
- CDCA8 (cell division cycle associated 8)
- TUBG2 (tubulin gamma 2)
- SMC4 (structural maintenance of chromosomes 4)
- TOP2A (DNA topoisomerase II alpha)
- RAN (RAN, member RAS oncogene family)
- KNSTRN (kinetochore localized astrin (SPAG5) binding protein)
- RB1 (RB transcriptional corepressor 1)
- CHAMP1 (chromosome alignment maintaining phosphoprotein 1)
- ESPL1 (extra spindle pole bodies like 1, separase)
- NUSAP1 (nucleolar and spindle associated protein 1)
- KIF25 (kinesin family member 25)
- WAPL (WAPL cohesin release factor)
- PLK1 (polo like kinase 1)
- NSL1 (NSL1 component of MIS12 kinetochore complex)
- TOP2B (DNA topoisomerase II beta)

Link: http://amigo.geneontology.org/amigo/term/GO_0000819
